mRNA 3'-UTR AU-rich region binding
Canis lupus familiaris, Gene Ontology annotations

Binding to a region containing frequent adenine and uridine bases within the 3' untranslated region of a mRNA molecule or in pre-mRNA intron. The ARE-binding element consensus is UUAUUUAUU. ARE-binding proteins control the stability and/or translation of mRNAs.

Identifier: GO:0035925
Synonyms: adenylate/uridylate-rich element binding; mRNA 3'-UTR adenylate/uridylate-rich element binding
Parent terms: is a mRNA 3'-UTR binding
Aspect: molecular function
Evidence codes: IBA biological aspect of ancestor; IEA electronic annotation

Genes annotated directly: enables, IBA (6):
TIAL1, ELAVL2, LOC480466, ELAVL1, NUDT21, A0A8I3PDN4

Genes annotated directly: enables, IBA; IEA (8):
ELAVL3, ELAVL4, EXOSC7, EXOSC9, TIA1, ZFP36, ZFP36L1, ZFP36L2

Genes annotated directly: enables, IEA (7):
AGO2, CPSF1, DHX36, EXOSC4, EXOSC8, ILF3, MEX3D
